# sterol transport

Organism: Rattus norvegicus
Source: Gene Ontology annotations
Aspect: biological process
Evidence codes: IBA biological aspect of ancestor; IEA electronic annotation; ISO sequence orthology; ISS sequence or structural similarity; NAS non-traceable author statement

The directed movement of sterols into, out of or within a cell, or between cells, by means of some agent such as a transporter or pore. Sterols are steroids with one or more hydroxyl groups and a hydrocarbon side-chain in the molecule.

Genes annotated directly (10):
- Abca5 (ATP binding cassette subfamily A member 5): involved in, NAS PMID:16162093
- Abcg4 (ATP binding cassette subfamily G member 4): involved in, ISS; ISO
- Abcg5 (ATP binding cassette subfamily G member 5): involved in, ISS; IEA; ISO
- Abcg8 (ATP binding cassette subfamily G member 8): acts upstream of or within, ISO | involved in, ISS; ISO
- Npc1 (NPC intracellular cholesterol transporter 1): acts upstream of or within, ISO | involved in, IBA
- Npc1l1 (NPC1 like intracellular cholesterol transporter 1): involved in, IBA
- Npc2 (NPC intracellular cholesterol transporter 2): acts upstream of or within, ISO | involved in, IEA
- Osbp (oxysterol binding protein): involved in, IEA; ISO
- Scp2 (sterol carrier protein 2): acts upstream of or within, ISO | involved in, IEA
- Vapa (VAMP associated protein A): involved in, ISO

Genes annotated directly: involved in, IEA (6):
Mttp, Pltp, Podn, Star, Stard3nl, Tspo

Further genes annotated to more specific terms (69):
Abca1, Abca7, Abca8, Abcg1, Apoa1, Apoa2, Apoa4, Apoa5, Apob, Apoc1, Apoc2, Apoc3, Apoe, Apof, Apom, Arl8b, Arv1, Card6, Cav1, Cd36, Cd36l1, Ces1d, Cftr, Comt, Dctn1,
Fabp1, Gramd1a, Gramd1b, Gramd1c, Hnf1a, Lcat, Ldlr, Ldlrap1, Lipa, Lipc, Lipg, LOC134486712, Lrp6, Msr1, Osbpl1a, Osbpl2, Pdzk1, Pip4k2a, Rab11a, Rab7a, Relch, Rilp, Scarb1, Serac1, Slc22a19,
Snord60, Soat1, Soat2, Spg11, Stard3, Stard4, Stard5, Stx12, Syt7, Tpcn2, Tsku, Tspo2, Vapb, Vps4a, Vps4b, Vps51, Vps52, Vps53, Vps54

Identifier: GO:0015918
Parent terms: is a lipid transport; is a organic hydroxy compound transport
Child terms with annotated genes: cholesterol transport (79); intracellular sterol transport (34); sterol transmembrane transport (1)
